Organism: Rattus norvegicus
Source: Rat Genome Database disease ontology annotations
Evidence codes: IDA direct assay

Genes annotated directly (1):
- Col2a1 (collagen type II alpha 1 chain): treatment, IDA PMID:24647564

Disease: Bronchial Fistula
An abnormal passage or communication between a bronchus and another part of the body.
Identifier: DOID:9003722
Synonyms: Bronchial Fistulas
Parent terms: is a bronchial disease; is a Respiratory Tract Fistula
